# CAS1

Organism: Homo sapiens
Source: Harmonizome dataset CCLE Cell Line Gene CNV Profiles
Set type: cell line
Association: gene-cell line associations by copy number variation of gene across cell lines
Measurement: copy number variation by microarray

High copy number (160):
ZHX3, CCDC60, POM121L12, GALNT15, CHST8, AA06, CCL2, CCL7, CCL11, SLC35G3, FNDC8, NLE1, RAD51D, RFFL, RAD51L3-RFFL, CCL8, CCL13, TEFM, SLFN5, SLFN12, SLFN13, ZNF830, CCT6B, UNC45B, LIG3,
EGFR-AS1, CCL1, TMEM132E, DPRXP4, ADAP2, SLFN11, SLFN12L, SLFN14, PEX12, SNORD7, MIR4733, RNF135, SH3GL1P2, TMEM132E-DT, SUZ12, EGFR, MIR193A, MIR4725, MIR365B, SH3GL1P1, TBC1D29P, UTP6, ARGFXP2, LRRC37BP1, CORO6,
MIR4724, RHOT1, TMEM98, SUZ12P1, COPRS, PSMD11, ATAD5, GOSR1, GIT1, ABHD15, TP53I13, ANKRD13B, MIR632, ZNF207, RAB11FIP4, MMP28, PGBDF, OMG, GAS2L2, RASL10B, AP2B1, SPACA3, EVI2B, LRRC37B, CRLF3,
CDK5R1, CCL23, MIR3184, MIR423, C17orf75, TAF15, LYZL6, RDM1, EVI2A, CCL5, RHBDL3, CPD, CCL16, CCL18, CCL14, CCL3, CCL15, CCL15-CCL14, NSRP1, LGALS9B, EFCAB5, TMIGD1, HEATR9, SSH2, CCL4,
ZNF287, SLC6A4, BLMH, KCNH4, GHDC, HCRT, MIR4523, CRYBA1, CDRT15L2, LRRC75A, SNHG29, SMCR5, KAT2A, HSPB9, RAB5C, DHX58, NKIRAS2, NUFIP2, DHRS11, MRM1, PEMT, GSTT4, ZNHIT3, PIGW, TAOK1,
UBTF, MIR5010, KRT20, MYO19, PLEKHH3, TUBG2, CCR10, MIR33B, SREBF1, ATP6V0A1, ZNF385C, HSD17B1, DNAJC7, CNP, NF1, TUBG1, SLC4A1, NAGLU, TMEM11, TMUB2, ATXN7L3, STAT5B, HROB, ASB16-AS1, ASB16,
ZNF624, SLC25A39, KRT12, NBR2, CNTNAP1, MIR548AA2, MIR548D2, NATD1, KRTAP2-3, CAVIN1

Low copy number (279):
LMNA, LOC728752, ZNF566, TUSC1, PSG9, IFT74, CAAP1, PLAA, LOC100506422, LINC00840, RAI14, ZNF737, ZNF826P, DMRTA1, NKD2, LOC100506688, ME1, CYP19A1, PITPNM3, LINC01239, FGGY, LINC00240, CFHR3, LINS1, ALDH1A3,
ASB7, LOC100507472, PSG4, HS3ST4, SPATA41, LOC284344, SELENOS, SNRPA1, AP4E1, DCAF13P3, USP50, USP8, GABPB1-IT1, HDC, DTWD1, ONECUT1, ELAVL2, MIR4713, TIPE3, TTC23, DNM1P46, CERS3, NRCAM, TMOD2, TRPM7,
TERB2, GLDN, SLC24A5, MYEF2, CTXN2, EID1, FGF7, SPPL2A, GABPB1-AS1, MIR4712, SLC27A2, ARPP19, MIR1266, LEO1, BCL2L10, LYSMD2, DISP2, PLCB2, ANKRD63, PAK6, PAK6-AS1, CCDC9B, PHGR1, DLL4, VPS18,
CHAC1, RHOV, LYSMD4, LRRC28, MEF2A, TPPP, SPINT1, CYP1B1-AS1, STK32B, LPCAT4, EMC4, NUTM1, SORD, DMXL2, SCG3, CHSY1, GATM, AFG2B, PRKCE, GNB5, KNSTRN, IVD, DUT, CEP152, SECISBP2L,
ATOSA, TMOD3, BAHD1, CHST14, MRPL42P5, RPUSD2, THBS1, SRP14-DT, BUB1B, SRP14, SLC28A2, TMCO5A, ELL3, PIN4P1, SERF2, MIR1282, SERF2-C15ORF63, SERINC4, HYPK, PPP1R14D, GJD2, ACTC1, LINC02915, NOP10, DUOXA1,
DUOX1, DUOXA2, DUOX2, ABLIM3, TRIM69, BLOC1S6, COXFA4L3, MIR147B, SLC30A4, GOLM2, CDH4, GABPB1, MAPK6, KNL1, RAD51, DNAJC17, C15orf62, RAD51-AS1, ZFYVE19, RMDN3, GCHFR, GPR176, CAMK1D, LHPP, NR2F2,
MIR1469, CATSPER2P1, PDIA3, SYNM, WDR76, MFAP1, ZSCAN29, MAPDA, TUBGCP4, LCMT2, EPB42, EIF3J, EIF3J-DT, CTDSPL2, LTK, RPAP1, INO80, JMJD7, SLC12A6, PGPEP1L, JMJD7-PLA2G4B, MIR4310, PLA2G4B, MYO5C, EXD1,
MAP1A, HMGN2P46, SQOR, MIR627, CCNDBP1, TMEM62, LINC02694, RASGRP1, TSLIG3B, STARD9, CDAN1, MIR3942, TTBK2, HAUS2, LRRC57, SNAP23, ZNF106, CAPN3, CCDC32, NDUFAF1, CHP1, OIP5-AS1, BMF, FSIP1, LRRK1,
SPRED1, ARRDC4, MIR4714, ITPKA, TYRO3, ZNF770, KATNBL1, LOC145845, TP53BP1, GANC, VPS39, TMEM87A, MIR4716, NDUFAF4P1, COPS2, UBR1, MYO5A, ANP32AP1, SHC4, GALK2, MIR4510, CSNK1A1P1, ATP8B4, TGM7, RTF1,
NUSAP1, OIP5, SFMBT1, SPATA8, FRMD5, FAM169BP, MGA, MIR626, MAPKBP1, TBC1D32, PLA2G4D, DPH6, TGM5, PPIP5K1, AQR, MEIS2, ZNF490, PATL2, FBN1, EXD3, EIF2AK4, CKMT1B, SPG11, SPTBN5, CDIN1,
GRIP1, WDR72, FAM227B, SLC12A1, GLT1D1, SYK, B2M, OR51A7, SNORD115-6, CDKAL1, SNORD115-7, CFHR1, EHD4, PLA2G4E, CLDN14, CDKN2B, LINC00923, ABCC4, NRXN1, SNORD115-8, CDKN2B-AS1, SCAPER, SHF, ODF4, PLA2G4F,
SIGLEC14, OR51A4, IGF1R, CATSPER2
